Ornithine translocase deficiency syndrome
Homo sapiens, Enrichr library Rare Diseases AutoRIF ARCHS4 Predictions

Set type: genes associated with a disease
Resource: https://amp.pharm.mssm.edu/geneshot/

Genes (200):
RP4-608O15.3, SLC22A7, ACSM5, VTN, ORM2, UGT2B7, UGT2B4, SERPINA4, FMO3, MTARC2, C9, PROC, PRAP1, SLC10A1, SLC25A10, TFR2, ALDH4A1, APCS, FGA, MBL2, UGT2B15, TMEM176A, SLC17A4, SLCO1B1, CYP4A11,
G6PC1, CYP4F2, ADH6, UGT1A9, SAA4, TM4SF5, CYP2C9, RBP5, F2, PON1, APOC3, CYP2J2, CYP2A6, ADH1C, ANG, F13B, NR1H4, HP, MTND4P20, AKR1C4, SERPINC1, C8A, ACOX2, ITIH3, MASP2,
HPN, C2, ABCG8, DPYS, PKLR, NR1I2, ENTPD5, EHHADH, GLYCTK, HRG, INHBC, C4BPA, RP5-966M1.6, F9, REEP6, BHMT, SELENOP, F11, SLC2A2, CYP2E1, C4A, HPD, SLC39A14, MST1, HABP2,
CMBL, TMEM82, SERPIND1, SERPINF2, A1CF, SLC22A1, PRODH2, HAO2, ACY1, CYP4F12, MGAT4B, GLYAT, CYP8B1, CYP2D6, APOC4, APOH, PCYT2, CES2, ACSM2A, PIPOX, CFB, PLA2G12B, POR, SHMT1, HAO1,
SLC25A47, FGB, ITIH4, PCK1, C8B, ASGR2, TDO2, ABCB4, PLG, HPX, AGXT2, AADAC, UGT1A3, ANGPTL3, AGXT, SLC28A1, GNMT, PLGLB2, GYS2, SEC16B, AMDHD1, CYP2C8, MLXIPL, BHMT2, CFHR3,
AFM, GPT, APOC4-APOC2, APOC1, HGFAC, CYP4A22, TF, PCK2, ORM1, CFHR5, CCL15-CCL14, FETUB, SLC27A2, GLYATL1, TAT, APOA5, SLC26A1, GBA3, MOGAT2, BAAT, ESRRA, TST, CERS2, F12, CFHR2,
APOC2, PGLYRP2, F7, SLC38A3, HSD17B6, ALB, HPR, MTTP, MAT1A, UGT1A4, AKR7A3, GJB1, CPB2, KNG1, MAOB, ACOT12, CYP2C18, HGD, KHK, PAH, SLC39A5, ALDOB, DIO1, SEPHS2, FGL1,
IGFALS, CYP3A4, OTC, ACSM2B, C3P1, ADH1A, NAT2, SERPINA1, UGT2B10, UROC1, LDHD, AMBP, ARG1, ITIH1, CREB3L3, CLUH, HNF4A, EPHX1, C6, FTCD, AGT, CFHR1, ADH4, TMPRSS6, GBP7
